Gene set: rectal disease
Species: Homo sapiens
Database: Harmonizome dataset GWASdb SNP-Disease Associations
Link: http://jjwanglab.org/gwasdb/gwasdb2/gwasdb2/go_trait/DOID:1285
Set type: disease
Association: gene-disease associations by manual GWAS curation
Measurement: genetic association by data aggregation from genome-wide association and other genetic association studies

Genes (7):
- SLC39A11 (solute carrier family 39 member 11)
- ST6GALNAC3 (ST6 N-acetylgalactosaminide alpha-2,6-sialyltransferase 3)
- TBC1D9 (TBC1 domain family member 9)
- WWOX (WW domain containing oxidoreductase)
- MGAT5B (alpha-1,6-mannosylglycoprotein 6-beta-N-acetylglucosaminyltransferase B)
- NPAS3 (neuronal PAS domain protein 3)
- DPYSL2 (dihydropyrimidinase like 2)
